MAP kinase tyrosine/serine/threonine phosphatase activity
Saccharomyces cerevisiae S288C, Gene Ontology annotations

Catalysis of the reaction: MAP kinase serine/threonine/tyrosine phosphate + H2O = MAP kinase serine/threonine/tyrosine + phosphate.

Identifier: GO:0017017
Synonyms: dual-specificity MAP kinase phosphatase activity
Parent terms: is a protein tyrosine/serine/threonine phosphatase activity; is a MAP kinase phosphatase activity
Aspect: molecular function
Evidence codes: IBA biological aspect of ancestor; IDA direct assay

Genes annotated directly (2):
- MSG5 (tyrosine/serine/threonine protein phosphatase MSG5): enables, IBA
- SDP1 (mitogen-activated protein kinase tyrosine protein phosphatase SDP1): enables, IDA PMID:12220658; IBA
